microRNA set: Highly expressed in Fibroblast choroid plexus
Species: Mus musculus
Database: miEAA, Cellular miRNAome Highly expressed mature

microRNAs (12):
mmu-let-7c-5p mmu-let-7f-5p mmu-miR-100-5p mmu-miR-127-3p mmu-miR-143-3p mmu-miR-191-5p mmu-miR-21a-5p mmu-miR-22-3p mmu-miR-26a-5p mmu-miR-30a-5p mmu-miR-92a-3p mmu-miR-99b-5p
